portion of connective tissue
Danio rerio, ZFIN single-gene phenotypes, by affected structure or process

Portion of tissue that consists of mesodermally derived cells and intercellular matrix comprised of protein fibers and carbohydrates, which supports, ensheathes and binds together other tissues.

Identifier: ZFA:0001632
Parent terms: is a portion of tissue
Child terms with annotated genes: perichordal connective tissue (2); perichondrium (6); ligament (7); skeletal tissue (24); tendon (2)
Aspect: zebrafish anatomy

Genes whose perturbation gives this phenotype (1):
- mef2ca (myocyte enhancer factor 2ca): (decreased amount) mef2ca<b1086/b1086>; b1212Tg; pd52Tg ZDB-PUB-161030-16

Further genes annotated to more specific terms (38):
lrp5 srebf1 wnt16 wnt5a uxs1 pitx2 ltbp1 ep300a kl itgbl1 slc35b2 tmem38b alx1 itga10 col1a1a crocc2 col15a1a sox10 neu1 b3galt6 kat2b taf1 rabl3 plod2 lats2
kat2a wrn scxa psmb1 mab21l1 golgb1 chd7 stat3 dlx3b col11a1a nkx3-2 col11a2 mpp7a
